Gene list: LINC02682
Species: Homo sapiens
Database: Enrichr library lncHUB lncRNA Co-Expression
Set type: genes whose expression correlates most with the named gene across public RNA-seq samples
Resource: https://amp.pharm.mssm.edu/lnchub/

Genes (100):
- ACTA2 (actin alpha 2, smooth muscle)
- ACTG2 (actin gamma 2, smooth muscle)
- ACTN1 (actinin alpha 1)
- ALDH1B1 (aldehyde dehydrogenase 1 family member B1)
- ALKBH5 (alkB homolog 5, RNA demethylase)
- ANXA6 (annexin A6)
- AOC3 (amine oxidase copper containing 3)
- ASB2 (ankyrin repeat and SOCS box containing 2)
- BAG2 (BAG cochaperone 2)
- C11orf96 (chromosome 11 open reading frame 96)
- C8orf88 (chromosome 8 open reading frame 88)
- CACNA1C (calcium voltage-gated channel subunit alpha1 C)
- CALD1 (caldesmon 1)
- CASQ2 (calsequestrin 2)
- CCDC81 (coiled-coil domain containing 81)
- CDC42EP3 (CDC42 effector protein 3)
- CFL2 (cofilin 2)
- CNN1 (calponin 1)
- CSRP1 (cysteine and glycine rich protein 1)
- DACT3 (dishevelled binding antagonist of beta catenin 3)
- DMD (dystrophin)
- ELAC2 (elaC ribonuclease Z 2)
- EMILIN1 (elastin microfibril interfacer 1)
- EOGT (EGF domain specific O-linked N-acetylglucosamine transferase)
- FBXL22 (F-box and leucine rich repeat protein 22)
- FERMT2 (FERM domain containing kindlin 2)
- FLCN (folliculin)
- FLNA (filamin A)
- GID4 (GID complex subunit 4 homolog)
- GIPC3 (GIPC PDZ domain containing family member 3)
- GPR21 (G protein-coupled receptor 21)
- HMCN2 (hemicentin 2)
- HRCT1 (histidine rich carboxyl terminus 1)
- HTR1B (5-hydroxytryptamine receptor 1B)
- ILK (integrin linked kinase)
- IRAG1 (inositol 1,4,5-triphosphate receptor associated 1)
- ITGA7 (integrin subunit alpha 7)
- ITGB1BP2 (integrin subunit beta 1 binding protein 2)
- JPH2 (junctophilin 2)
- KANK2 (KN motif and ankyrin repeat domains 2)
- KCNMB1 (potassium calcium-activated channel subfamily M regulatory beta subunit 1)
- KIAA0753 (KIAA0753)
- LMOD1 (leiomodin 1)
- LSM11 (LSM11, U7 small nuclear RNA associated)
- MAP3K20 (mitogen-activated protein kinase kinase kinase 20)
- MAPK7 (mitogen-activated protein kinase 7)
- MICAL1 (microtubule associated monooxygenase, calponin and LIM domain containing 1)
- MRGPRF (MAS related GPR family member F)
- MSRB3 (methionine sulfoxide reductase B3)
- MYH11 (myosin heavy chain 11)
- MYL9 (myosin light chain 9)
- MYLK (myosin light chain kinase)
- MYOCD (myocardin)
- NDE1 (nudE neurodevelopment protein 1)
- NEXN (nexilin F-actin binding protein)
- NIBAN1 (niban apoptosis regulator 1)
- NMUR1 (neuromedin U receptor 1)
- NTF3 (neurotrophin 3)
- PCSK7 (proprotein convertase subtilisin/kexin type 7)
- PDLIM3 (PDZ and LIM domain 3)
- PGM5 (phosphoglucomutase 5)
- PLXNA4 (plexin A4)
- POPDC1 (popeye domain cAMP effector 1)
- POPDC2 (popeye domain cAMP effector 2)
- PPP1R12A (protein phosphatase 1 regulatory subunit 12A)
- PPP1R12B (protein phosphatase 1 regulatory subunit 12B)
- PPP1R14A (protein phosphatase 1 regulatory inhibitor subunit 14A)
- PRR32 (proline rich 32)
- PTGES3L (prostaglandin E synthase 3 like)
- RAB23 (RAB23, member RAS oncogene family)
- RAB9B (RAB9B, member RAS oncogene family)
- RAP1A (RAP1A, member of RAS oncogene family)
- RASL12 (RAS like family 12)
- RASSF3 (Ras association domain family member 3)
- RPE65 (retinoid isomerohydrolase RPE65)
- RTL3 (retrotransposon Gag like 3)
- SBSPON (somatomedin B and thrombospondin type 1 domain containing)
- SEL1L2 (SEL1L2 adaptor subunit of SYVN1 ubiquitin ligase)
- SELENOM (selenoprotein M)
- SGCA (sarcoglycan alpha)
- SH3BGR (SH3 domain binding glutamate rich protein)
- SLMAP (sarcolemma associated protein)
- SMIM10 (small integral membrane protein 10)
- SMTN (smoothelin)
- SPEG (striated muscle enriched protein kinase)
- SPOP (speckle type BTB/POZ protein)
- SYNC (syncoilin, intermediate filament protein)
- SYNM (synemin)
- SYNPO2 (synaptopodin 2)
- TAF10 (TATA-box binding protein associated factor 10)
- TAGLN (transgelin)
- TGFB1I1 (transforming growth factor beta 1 induced transcript 1)
- TOP3A (DNA topoisomerase III alpha)
- TPM1 (tropomyosin 1)
- TPM2 (tropomyosin 2)
- TSPAN2 (tetraspanin 2)
- TTLL7 (tubulin tyrosine ligase like 7)
- ULK2 (unc-51 like autophagy activating kinase 2)
- VCL (vinculin)
- XKR5 (XK related 5)
